RXRA (retinoid X receptor alpha)
Homo sapiens, RegNetwork

Targets (889):
A1BG A2ML1 AADACP1 ABCA1 ABCB11 ABCC2 ABCC3 ACAA1 ACACA ACADL ACADM ACADVL ACAT2 ACE ACOX1 ACOX2 ACOX3 ACSL1 ACSL3 ACSL4 ACSL5 ACSL6 ACSM3 ACTB ACTG1
ACVR1 ADAM17 ADAMTS13 ADAMTS3 ADCY10 ADGRF3 ADIPOQ ADM ADRB3 ADTRP AFF1-AS1 AGT AHCY AIFM2 AIG1 AJUBA ALDH1A2 ALKBH7 ALMS1P1 AMBP ANGPTL4 ANGPTL8 ANKRD30BL ANKS4B AOC4P
APOA1 APOA2 APOA5 APOB APOC1 APOC1P1 APOC3 APOF APOL4 APOM APP AQP7 AQP7P1 ARFRP1 ARHGAP27 ARHGEF16 ARL4A ARPC1B ARSB ARSF ASGR1 ASH2L ASPA ATP5MC1 ATP6V0D1
BABAM2-AS1 BAG6 BANP BCAP31 BCAR3 BCAS1 BCCIP BCKDK BCL2L1 BCL2L10 BCL2L2 BCL2L2-PABPN1 BCL3 BHLHA15 BIRC6 BOLA3 BPIFB1 BPIFB2 BRCA1 BRD8 BSCL2 BUB1 C11orf86 C12orf57 C16orf54
C19orf44 C19orf73 C1QTNF1-AS1 C2CD2 C3 C6orf136 CABLES2 CALML3 CALML5 CAPG CAPN11 CAPS CARS1 CASP14 CAT CATSPER3 CCDC13-AS1 CCDC148 CCL16 CCL20 CCL3 CCL4 CCN2 CCNK CD19
CD36 CD59 CD68 CD7 CD70 CD74 CD79A CDC42BPG CDIPT CDIPTOSP CDK11A CDK11B CDK15 CDK3 CDS2 CEACAM1 CEACAM21 CEACAM5 CEACAM6 CEBPB CELF2 CGB5 CHD1L CHD9 CHRNA4
CKM CLDN1 CLDN14 CLIC1 CLNK CLTC CLUH CMBL CNFN CNOT1 COG2 COPS2 CORO1A CPNE5 CPT1A CPT1B CPT1C CPT2 CREB3L3 CRTAM CRYBG1 CSAG1 CSF2 CSF3R CSK
CTAG2 CTCFL CTDSP1 CTNNB1 CTSA CTSL CTXN1 CXADR CXCR5 CYP1A1 CYP1B1 CYP26A1 CYP27A1 CYP3A4 CYP4A11 CYP4A22 CYP7A1 CYP8B1 DARS1 DBI DCAF11 DCDC2 DEGS2 DENND1C DENND4B
DEPP1 DHFR DHRS2 DIAPH1 DLK2 DMKN DNAH14 DNAJC6 DNTTIP2 DSCR4 DSCR8 DUSP22 DYNC1H1 ECH1 EDF1 EEF1A1 EFNA1 EGLN3 EGR2 EHF EHHADH EIF2AK1 EIF2B4 EIF3B EIF6
EIPR1 EP400P1 EPB41L2 ERBB2 ERRFI1 ESR1 ESRRA ETFB ETFDH EVL EXOC3L4 F2 FABP1 FABP3 FABP4 FADS2 FAHD2B FAM169A FANCA FANK1 FASN FASTKD1 FAXDC2 FBXO11 FBXO17
FBXO31 FBXW7 FCER2 FDFT1 FDXACB1 FERMT1 FGB FGD2 FLOT1 FLYWCH2 FMNL1 FOXA1 FSTL3 FTL FUS FUT3 FUT8 FXYD1 FXYD3 FZD2 G6PC1 GABRB2 GADD45A GADD45G GAGE1
GAGE12F GAGE2B GAGE2C GAGE2D GAGE4 GALT GANAB GATA1 GATA2 GBE1 GFM2 GGT1 GIP GK GK2 GLTPD2 GMPPA GMPS GNPAT GNRH2 GOLPH3L GPATCH8 GPR108 GPR132 GPR18
GPR183 GPR55 GPR65 GPT GRASLND GRHL3 GSC GSDMA GSN GTPBP2 GTSF1 H1-1 H1-3 H1-6 H2AC4 H2AC6 H2BC10 H2BC18 H2BC21 H2BC5 H2BC6 H2BC8 H3C1 H3C2 H3C6
H3C7 H4C14 H4C4 HAAO HAMP HBA1 HBA2 HBZ HCFC1 HCST HDAC1 HECTD1 HEPH HGFAC HINT2 HMGA1 HMGCS2 HMOX1 HNF1A HNF4A HNRNPR HOXB9 HP HPCAL1 HPN
HSD17B2 HSD17B4 HSD17B8 HSH2D HSPA4 HSPE1 HSPE1-MOB4 IBTK ICAM2 ICAM4 ICAM5 ID1 IDH1-AS1 IFI27 IGFBP1 IGFBP3 IL13RA1 IL1A IL1B IL1RN IL20RB IL21R IL2RA IL2RB IL2RG
IL36G ILK INSR IPO5 IRAG2 IRF2 IRS1 ISCA1 IST1 ITGAL ITGAX ITGB1BP1 ITGB3BP ITGB4 JMJD1C KAT6B KDM5B KDM6B KIAA0930 KIF1A KLF10 KMT5A KRT1 KRT13 KRT14
KRT15 KRT19 KRT31 KRT5 KRT6A KRT6C KRT75 KRTDAP LAD1 LAMA3 LAMB2 LAMP1 LAT LBX2 LBX2-AS1 LCAT LCK LCP1 LDLR LEPR LGALS7 LGALS7B LGR5 LIN54 LIN7B
LINC00313 LINC00515 LINC00671 LINC00886 LINC01101 LINC01124 LMO2 LNPK LOC100130880 LOC100190986 LOC100289561 LOC100630923 LOC285074 LOC730183 LOC730668 LPCAT3 LPL LRPPRC LRRC3C LSP1P5 LSR LTB4R2 LUZP4 MACROH2A1 MAGEA12
MAGEA2 MAGEA2B MAGEA3 MAGEA6 MAGEB1 MAGEB2 MALAT1 MANBAL MAOB MAP1LC3B MAPK1 MAPK7 MAT1A MBL2 MCM4 MCUR1 MDM2 ME1 MECR MED1 MED23 MED24 MED25 MEIOB MEX3A
MGST2 MIDN MINPP1 MIR1915 MIR192 MIR194-2 MIR22 MIR26B MIR3188 MIR4437 MIR4450 MIR4647 MIR4678 MIR4708 MIR4734 MIR4756 MIR484 MIR549A MIXL1 MLLT3 MLLT6 MLPH MMP1 MNX1 MPC1
MPG MRPL23-AS1 MRPS11 MSH3 MSH5 MST1P2 MT1G MTRNR2L1 MTRNR2L2 MTRNR2L8 MUCL1 MXRA8 MYEOV MYL2 MYO1B MYOD1 NACC1 NANP NARS2 NAT8 NBPF1 NCOA1 NCOA2 NCOA3 NCOA4
NCOA6 NCOR2 NDC1 NDE1 NDUFS1 NEAT1 NECTIN4 NEDD9 NEK2 NEK6 NEURL2 NFE2 NFKB1 NFKBIA NFKBIB NGEF NLE1 NOL4L-DT NOL7 NOTCH3 NOTUM NPAS2 NPNT NR0B2 NR1D1
NR1H2 NR1H3 NR1H4 NR1I2 NR1I3 NR2C1 NR2F1 NR2F6 NR4A2 NRBF2 NRIP1 NSD1 NSD2 NSL1 NSMAF NUCLEOLIN NUDT3 NUP214 OARD1 OBSL1 OGFOD2 OLMALINC OLR1 ORMDL3 OSBPL10
OSGIN1 OTUD7B P2RY10 P2RY2 PAGE1 PALLD PANK2 PARP1 PART1 PAX8 PCK1 PCK2 PCNA PDIK1L PDPK1 PDZK1 PERP PGK1 PGLYRP4 PGM2 PHF8 PIGV PIM1 PKP1 PLCG2
PLCXD1 PLD1 PLEK PLEKHA1 PLEKHG3 PLIN1 PLIN2 PLTP PMF1 PNISR POLR2H POR POU2F1 PPARA PPARD PPARG PPARGC1A PPFIA3 PPIP5K2 PPP1R12B PPP2R5C PPP6R3 PRKCB PRKCD PRM1
PRM2 PRM3 PRMT2 PRNP PROC PRODH2 PROM2 PRPF40A PRR15L PRR35 PRRC1 PSMB1 PSMC3IP PSMC5 PSME1 PTPRS PXMP4 RAB11B-AS1 RAB37 RAB42 RANBP1 RARA RARB RARG RASAL3
RASGRP3 RBFOX2 RBKS RCBTB1 RCL1 RECQL5 RELA RHD RHOXF2 RHOXF2B RIF1 RIPOR3 RMND5A RNASE8 RNASEH1 RNASEH1-DT RNF128 RNF8 RNU11 RNU12 ROCK1P1 RPL13A RRAS RRM2 RTBDN
RUBCNL RUNX3 RXRB SAMSN1 SBK1 SBSN SCAP SCARNA13 SCD SCD5 SCP2 SDCBP2 SDHAP3 SDR42E1 SEC16A SECTM1 SEMA3B SEMA3E SERPINA1 SERPINA11 SERPINA12 SERPINA6 SERPINB13 SERPINB2 SERPINB3
SERPINB5 SERPINB7 SERPINB9P1 SERPINC1 SERPINE1 SFRP1 SFXN3 SGK2 SH3PXD2A SHFL SIRT5 SKIL SKP1 SLC13A3 SLC16A14 SLC16A5 SLC20A1 SLC23A2 SLC25A20 SLC25A35 SLC25A47 SLC26A1 SLC27A1 SLC27A4 SLC2A4RG
SLC2A5 SLC35B2 SLC35D4 SLC39A7 SLC45A4 SLC47A2 SLC4A1 SLC51A SLC6A11 SLC75A1 SLC7A5P2 SLCO4A1-AS1 SMAD2 SMAD4 SMAGP SMAP2 SMARCA1 SMARCD2 SMARCD3 SMG1P5 SNHG10 SNORD60 SNX16 SNX17 SOAT2
SOCS1 SOD2-OT1 SORBS1 SOWAHA SP1 SP140 SP5 SPAG8 SPATA2 SPCS1 SPHK1 SPINK1 SPN SPPL2A SQSTM1 SRC SRCAP SRF SRRM1 SSBP4 ST3GAL1 ST6GALNAC1 ST6GALNAC2 ST8SIA2 STAP2
STAR STAT2 STAT5A STAT5B STK11 STRA8 STRIP2 STX5 SULT2A1 SUN2 TADA3 TAF11 TAF9 TBCEL TBP TCEA2 TDG TEN1 TEN1-CDK3 TESPA1 TET2 TET3 TEX15 TF TGM1
THBD THBS1 THRA THRB THRSP TIMM13 TINAGL1 TJAP1 TKTL1 TLCD2 TLCD3B TLR10 TLR7 TMBIM6 TMEM169 TMEM37 TMEM53 TMEM59L TMPRSS3 TNFRSF17 TNP1 TNS1 TNS4 TOMM40L TP53AIP1
TP53INP2 TP63 TRAPPC12 TRIM24 TRIM25 TRIM40 TRIM48 TRIP10 TRIP4 TRNP1 TSKS TSPO TSPOAP1 TST TTI2 TXNDC5 UBAC1 UBASH3A UBC UBFD1 UBOX5-AS1 UBQLN4 UBR4 UCP1 UNC13D
UNC45B UROS USP20 USP42 VAMP5 VAT1L VDR VTN VWA1 VWDE WDFY2 WDR55 WDR74 WDTC1 XG ZBTB16 ZBTB35 ZC3H7A ZCCHC4 ZCCHC7 ZDHHC19 ZGPAT ZMYND8 ZNF101 ZNF175
ZNF219 ZNF22-AS1 ZNF365 ZNF436 ZNF460 ZNF587 ZNF670 ZNF670-ZNF695 ZNF767P ZNF805 ZNHIT3 ZNRF3-AS1 ZPR1 ZSWIM1
